Relations of Homo sapiens KRTAP5-9 in curated interaction databases, through Pathway Commons

KRTAP5-9 interacts with ABHD17A (IntAct/BioGRID) [PMID 21516116]; ADAM12 (IntAct/BioGRID) [PMID 32296183]; ADAMTSL4 (IntAct/BioGRID) [PMID 25416956, 32296183]; ADAMTSL5 (IntAct/BioGRID) [PMID 32296183]; ALDH3B1 (IntAct/BioGRID) [PMID 32296183]; ALPP (IntAct/BioGRID) [PMID 25416956, 32296183]; ATG9A (IntAct/BioGRID) [PMID 25416956]; BEX2 (IntAct/BioGRID) [PMID 25416956]; BMP7 (IntAct/BioGRID) [PMID 25416956, 32296183]; C10orf62 (IntAct/BioGRID) [PMID 25416956]; C11orf87 (IntAct/BioGRID) [PMID 25416956]; CATSPER1 (IntAct/BioGRID) [PMID 25416956, 32296183]; CHIC2 (IntAct/BioGRID) [PMID 25416956, 32296183]; CHRD (IntAct/BioGRID) [PMID 25416956, 32296183]; CHRNG (IntAct/BioGRID) [PMID 32296183]; CKS1B (IntAct/BioGRID) [PMID 25416956]; CNNM3 (IntAct/BioGRID) [PMID 25416956, 32296183]; COL8A1 (IntAct/BioGRID) [PMID 32296183]; COMT (IntAct/BioGRID) [PMID 25416956]; CRCT1 (IntAct/BioGRID) [PMID 25416956, 32296183]; CREB5 (IntAct/BioGRID) [PMID 21516116, 32296183]; CRH (IntAct/BioGRID) [PMID 32296183]; CRY2 (IntAct/BioGRID) [PMID 32296183]; CTNNBIP1 (IntAct/BioGRID) [PMID 32296183]; CTSZ (IntAct/BioGRID) [PMID 21516116, 25416956, 31515488, 32296183].
KRTAP5-9 interacts with CXCL16 (BioGRID) [PMID 25416956, 32296183]; CYSRT1 (IntAct/BioGRID) [PMID 32296183]; DCDC2 (IntAct/BioGRID) [PMID 32296183]; DHRS1 (IntAct/BioGRID) [PMID 25416956]; DMRT3 (IntAct/BioGRID) [PMID 25416956]; DNASE1L3 (IntAct/BioGRID) [PMID 32296183]; DOCK2 (IntAct/BioGRID) [PMID 25416956, 32296183]; EMC7 (IntAct/BioGRID) [PMID 32296183]; ENKD1 (IntAct/BioGRID) [PMID 32296183]; ENPP7 (IntAct/BioGRID) [PMID 32296183]; FAH (IntAct/BioGRID) [PMID 25416956]; FAM124B (IntAct/BioGRID) [PMID 25416956]; FAM161A (IntAct/BioGRID) [PMID 25416956, 32296183]; FAM74A4 (IntAct/BioGRID) [PMID 25416956]; FAM74A6 (IntAct) [PMID 25416956]; FAM76B (IntAct/BioGRID) [PMID 25416956, 32296183]; FLT3LG (IntAct/BioGRID) [PMID 32296183]; GGN (IntAct/BioGRID) [PMID 32296183]; GLP1R (IntAct/BioGRID) [PMID 32296183]; GLRX3 (IntAct/BioGRID) [PMID 25416956, 32296183]; GNE (IntAct/BioGRID) [PMID 25416956, 32296183]; GRN (IntAct/BioGRID) [PMID 32296183]; GSC2 (IntAct/BioGRID) [PMID 32296183]; HEY2 (IntAct/BioGRID) [PMID 32296183]; HHEX (IntAct/BioGRID) [PMID 32296183].
KRTAP5-9 interacts with HLCS (IntAct/BioGRID) [PMID 32296183]; HOXA1 (IntAct/BioGRID) [PMID 25416956, 32296183]; HOXB9 (IntAct/BioGRID) [PMID 25416956]; HPCAL1 (IntAct/BioGRID) [PMID 25416956]; HSD3B7 (IntAct/BioGRID) [PMID 32296183]; HSPD1 (IntAct/BioGRID) [PMID 25416956]; IGFBP6 (IntAct/BioGRID) [PMID 32296183]; JOSD1 (IntAct/BioGRID) [PMID 25416956]; KLHL38 (IntAct/BioGRID) [PMID 25416956, 32296183]; KLK8 (IntAct/BioGRID) [PMID 32296183]; KPRP (IntAct/BioGRID) [PMID 32296183]; KRTAP1-3 (IntAct/BioGRID) [PMID 32296183]; KRTAP10-1 (BioGRID) [PMID 25416956, 32296183]; KRTAP10-10 (IntAct/BioGRID) [PMID 32296183]; KRTAP10-11 (IntAct/BioGRID) [PMID 25416956, 32296183]; KRTAP10-3 (BioGRID) [PMID 25416956]; KRTAP10-5 (IntAct/BioGRID) [PMID 25416956, 32296183]; KRTAP10-6 (IntAct/BioGRID) [PMID 32296183]; KRTAP10-7 (IntAct/BioGRID) [PMID 25416956]; KRTAP10-8 (IntAct/BioGRID) [PMID 25416956, 32296183]; KRTAP10-9 (IntAct/BioGRID) [PMID 25416956, 32296183]; KRTAP11-1 (IntAct/BioGRID) [PMID 32296183]; KRTAP12-1 (IntAct/BioGRID) [PMID 25416956, 32296183]; KRTAP12-2 (IntAct/BioGRID) [PMID 25416956, 32296183]; KRTAP12-3 (IntAct/BioGRID) [PMID 32296183].
KRTAP5-9 interacts with KRTAP2-3 (BioGRID) [PMID 32296183]; KRTAP2-4 (IntAct/BioGRID) [PMID 32296183]; KRTAP4-11 (IntAct/BioGRID) [PMID 25416956, 32296183]; KRTAP4-12 (IntAct/BioGRID) [PMID 25416956, 32296183]; KRTAP4-2 (IntAct/BioGRID) [PMID 25416956, 32296183]; KRTAP4-4 (IntAct/BioGRID) [PMID 32296183]; KRTAP4-5 (IntAct/BioGRID) [PMID 32296183]; KRTAP5-11 (IntAct/BioGRID) [PMID 32296183]; KRTAP5-2 (IntAct/BioGRID) [PMID 32296183]; KRTAP5-3 (IntAct/BioGRID) [PMID 32296183]; KRTAP5-4 (IntAct/BioGRID) [PMID 32296183]; KRTAP5-6 (IntAct/BioGRID) [PMID 25416956, 32296183]; KRTAP9-2 (IntAct/BioGRID) [PMID 25416956, 32296183]; KRTAP9-3 (IntAct/BioGRID) [PMID 32296183]; KRTAP9-4 (IntAct/BioGRID) [PMID 25416956]; KRTAP9-8 (IntAct/BioGRID) [PMID 32296183]; LCE1A (IntAct/BioGRID) [PMID 32296183]; LCE1B (IntAct/BioGRID) [PMID 25416956, 29892012, 31515488, 32296183]; LCE1C (IntAct/BioGRID) [PMID 32296183]; LCE1D (IntAct/BioGRID) [PMID 32296183]; LCE1E (IntAct/BioGRID) [PMID 32296183]; LCE1F (IntAct/BioGRID) [PMID 32296183]; LCE2A (IntAct/BioGRID) [PMID 25416956, 32296183]; LCE2B (IntAct/BioGRID) [PMID 32296183]; LCE2C (IntAct/BioGRID) [PMID 32296183].
KRTAP5-9 interacts with LCE2D (IntAct/BioGRID) [PMID 32296183]; LCE3A (IntAct/BioGRID) [PMID 32296183]; LCE3B (IntAct/BioGRID) [PMID 32296183]; LCE3C (IntAct/BioGRID) [PMID 25416956, 32296183]; LCE3D (IntAct/BioGRID) [PMID 32296183]; LCE3E (IntAct/BioGRID) [PMID 25416956, 32296183]; LCE4A (IntAct/BioGRID) [PMID 25416956, 32296183]; LCE5A (IntAct/BioGRID) [PMID 32296183]; LELP1 (IntAct/BioGRID) [PMID 32296183]; LINGO1 (IntAct/BioGRID) [PMID 32296183]; LNX1 (IntAct/BioGRID) [PMID 32296183]; LY6H (IntAct/BioGRID) [PMID 25416956]; MAPKBP1 (IntAct/BioGRID) [PMID 25416956, 32296183]; MEOX2 (IntAct/BioGRID) [PMID 25416956, 32296183]; MOBP (IntAct/BioGRID) [PMID 32296183]; MT1M (IntAct/BioGRID) [PMID 32296183]; NAXD (IntAct/BioGRID) [PMID 25416956]; NBPF19 (BioGRID) [PMID 32296183]; NCLN (IntAct/BioGRID) [PMID 25416956]; NECTIN2 (IntAct/BioGRID) [PMID 25416956]; NECTIN3 (IntAct/BioGRID) [PMID 32296183]; NKD1 (IntAct/BioGRID) [PMID 32296183]; NLK (IntAct/BioGRID) [PMID 25416956]; NMU (IntAct/BioGRID) [PMID 25416956, 32296183]; NOTCH2NLA (IntAct/BioGRID) [PMID 25416956, 32296183].
KRTAP5-9 interacts with NOTCH2NLC (IntAct) [PMID 32296183]; NPBWR2 (IntAct/BioGRID) [PMID 25416956]; NPDC1 (IntAct/BioGRID) [PMID 25416956, 32296183]; NR4A3 (IntAct/BioGRID) [PMID 32296183]; NTAQ1 (IntAct/BioGRID) [PMID 25416956, 32296183]; NTM (IntAct/BioGRID) [PMID 25416956]; NTN4 (IntAct/BioGRID) [PMID 21516116, 25416956, 32296183]; NUFIP2 (IntAct/BioGRID) [PMID 25416956]; OTX1 (IntAct/BioGRID) [PMID 25416956, 32296183]; P2RX4 (IntAct/BioGRID) [PMID 25416956]; P2RY6 (IntAct/BioGRID) [PMID 32296183]; P4HB (IntAct/BioGRID) [PMID 32296183]; PCSK5 (IntAct/BioGRID) [PMID 25416956, 32296183]; PDE9A (IntAct/BioGRID) [PMID 32296183]; PFKL (IntAct/BioGRID) [PMID 25416956]; PGAP6 (IntAct/BioGRID) [PMID 32296183]; PGLS (BioGRID) [PMID 25416956]; PHLDA1 (BioGRID) [PMID 32296183]; PIN1 (IntAct/BioGRID) [PMID 32296183]; POM121L8P (BioGRID) [PMID 25416956]; POTEB3 (IntAct/BioGRID) [PMID 32296183]; POU4F2 (IntAct/BioGRID) [PMID 32296183]; PRKAB2 (IntAct/BioGRID) [PMID 25416956, 32296183]; PSMA1 (IntAct/BioGRID) [PMID 25416956, 32296183]; PTPMT1 (IntAct/BioGRID) [PMID 25416956, 32296183].
KRTAP5-9 interacts with RAMP3 (IntAct/BioGRID) [PMID 25416956]; RASD1 (IntAct/BioGRID) [PMID 32296183]; RGS20 (IntAct/BioGRID) [PMID 25416956, 32296183]; RNF111 (IntAct/BioGRID) [PMID 21516116, 25416956, 31515488, 32296183]; RNF123 (BioGRID) [PMID 29676528]; SCARB1 (IntAct/BioGRID) [PMID 25416956]; SCNM1 (IntAct/BioGRID) [PMID 32296183]; SDC3 (IntAct/BioGRID) [PMID 25416956, 25910212, 26871637, 31515488]; SDCBP (IntAct/BioGRID) [PMID 25416956, 32296183]; SEMA3B (IntAct/BioGRID) [PMID 32296183]; SHFL (IntAct/BioGRID) [PMID 25416956, 32296183]; SLC13A5 (IntAct/BioGRID) [PMID 32296183]; SLC15A3 (IntAct/BioGRID) [PMID 32296183]; SLC22A23 (IntAct/BioGRID) [PMID 25416956]; SLC25A10 (IntAct/BioGRID) [PMID 25416956, 26871637]; SMCP (IntAct/BioGRID) [PMID 25416956, 32296183]; SPATA3 (BioGRID) [PMID 32296183]; SPATC1L (BioGRID) [PMID 21516116]; SPG7 (IntAct/BioGRID) [PMID 21516116]; SPINK2 (IntAct/BioGRID) [PMID 25416956]; SPRY1 (IntAct/BioGRID) [PMID 32296183]; SPRY2 (IntAct/BioGRID) [PMID 25416956]; TBC1D10C (IntAct/BioGRID) [PMID 25416956]; TBC1D16 (BioGRID) [PMID 25416956]; TCEA2 (IntAct/BioGRID) [PMID 25416956].
KRTAP5-9 interacts with TCEANC (IntAct/BioGRID) [PMID 25416956, 32296183]; TGM1 (IntAct/BioGRID) [PMID 32296183]; TOMM22 (IntAct/BioGRID) [PMID 25416956]; TRARG1 (BioGRID) [PMID 32296183]; TYRO3 (IntAct/BioGRID) [PMID 21516116, 25416956, 31515488]; UBE2I (BioGRID) [PMID 32296183]; UXT (IntAct/BioGRID) [PMID 32296183]; VWC2 (IntAct/BioGRID) [PMID 32296183]; WNT11 (IntAct/BioGRID) [PMID 32296183]; YIPF3 (IntAct/BioGRID) [PMID 25416956]; ZBTB24 (IntAct/BioGRID) [PMID 25416956]; ZFYVE21 (IntAct/BioGRID) [PMID 25416956]; ZNF124 (IntAct/BioGRID) [PMID 25416956, 32296183]; ZNF266 (IntAct/BioGRID) [PMID 25416956]; ZNF408 (IntAct/BioGRID) [PMID 32296183]; ZNF414 (IntAct/BioGRID) [PMID 32296183]; ZNF417 (IntAct/BioGRID) [PMID 25416956, 32296183]; ZNF439 (IntAct/BioGRID) [PMID 25416956, 32296183]; ZNF440 (IntAct/BioGRID) [PMID 32296183]; ZNF581 (IntAct/BioGRID) [PMID 25416956]; ZNF587 (IntAct/BioGRID) [PMID 25416956, 32296183]; ZNF655 (IntAct/BioGRID) [PMID 32296183]; ZNF696 (IntAct/BioGRID) [PMID 32296183]; ZNF837 (IntAct/BioGRID) [PMID 32296183].